Organism: Mus musculus
Source: miEAA, GO Annotations indirect mature

microRNAs (40):
mmu-let-7b-5p, mmu-miR-124-3p, mmu-miR-136-5p, mmu-miR-155-5p, mmu-miR-15a-5p, mmu-miR-1896, mmu-miR-1971, mmu-miR-1981-5p, mmu-miR-19b-3p, mmu-miR-205-5p, mmu-miR-24-3p, mmu-miR-297b-3p, mmu-miR-301b-3p, mmu-miR-3087-3p, mmu-miR-3110-5p, mmu-miR-340-5p, mmu-miR-344g-3p, mmu-miR-3470b, mmu-miR-3471, mmu-miR-34b-5p, mmu-miR-378a-3p, mmu-miR-466a-3p, mmu-miR-466d-3p, mmu-miR-466d-5p, mmu-miR-466e-3p,
mmu-miR-466f, mmu-miR-466i-5p, mmu-miR-466k, mmu-miR-466l-5p, mmu-miR-466n-3p, mmu-miR-467f, mmu-miR-467g, mmu-miR-503-5p, mmu-miR-5101, mmu-miR-5125, mmu-miR-669b-5p, mmu-miR-669c-5p, mmu-miR-669m-3p, mmu-miR-669o-5p, mmu-miR-760-3p

microRNA set: cellular response to dopamine (GO:1903351)
